microRNA set: RP11-169F17.1
Species: Homo sapiens
Database: miEAA, NPInter precursor

microRNAs (1):
- hsa-mir-206
